Oligodendrocyte, Brain, Medulloblastoma
Mus musculus, CellMarker 2.0

Cell Ontology: CL:0000128
Papers: NeuroD1 Dictates Tumor Cell Differentiation in Medulloblastoma. Cell reports 2020 (PMID 32579914)
Tissue: Brain
Condition: Medulloblastoma

Marker genes (3):
- Cntn1 (contactin 1): experiment (PMID 32579914)
- Cspg4 (chondroitin sulfate proteoglycan 4): experiment (PMID 32579914)
- Pdgfra (platelet derived growth factor receptor, alpha polypeptide): experiment (PMID 32579914)
